neuropilin signaling pathway
Canis lupus familiaris, Gene Ontology annotations

The series of molecular signals initiated by an extracellular ligand binding to a neuropilin protein on the surface of a target cell, and ending with the regulation of a downstream cellular process, e.g. transcription.

Identifier: GO:0038189
Synonyms: Npn signaling
Parent terms: is a cell surface receptor signaling pathway
Aspect: biological process
Evidence codes: IEA electronic annotation

Genes annotated directly (1):
- ABL1 (ABL proto-oncogene 1, non-receptor tyrosine kinase): involved in, IEA
